Organism: Homo sapiens
Source: Rat Genome Database disease ontology annotations
Evidence codes: IAGP association of genotype and phenotype

Genes annotated directly (1):
- NDUFB11 (NADH:ubiquinone oxidoreductase subunit B11): IAGP from ClinVar PMID:25741868

Further genes annotated to more specific terms (2):
COX7B HCCS

Disease: MLS syndrome
A syndrome characterized by linear skin defects and various other congenital anomalies. The classical diagnosis consisted of unilateral or bilateral microphthalmia and/or anophthalmia and linear skin defects but patients with a molecular diagnosis of MLS syndrome may not display eye abnormalities.
Identifier: DOID:0111875
Synonyms: linear skin defects with multiple congenital anomalies; microphthalmia with linear skin defects; microphthalmia with linear skin defects syndrome; MLS
Parent terms: is a physical disorder; is a syndrome; is a Skin Abnormalities; is a Multiple Abnormalities
Child terms with annotated genes: linear skin defects with multiple congenital anomalies 1 (3); linear skin defects with multiple congenital anomalies 3 (1); linear skin defects with multiple congenital anomalies 2 (1)
